Organism: Caenorhabditis elegans
Source: WormEnrichr library Coexpression Predicted GO Biological Process 2018
Set type: genes predicted for the term from their co-expression with genes already linked to it

Genes (200):
cdk-14, jkk-1, rab-3, unc-13, unc-86, fkh-9, cho-1, flp-9, flp-21, npr-18, cle-1, Y42A5A.1, inpp-1, ins-1, capa-1, unc-10, mdl-1, gcy-18, lgc-36, ceh-23, dlk-1, acc-4, dyf-6, rgs-1, kin-29,
unc-96, nmr-1, sra-12, nhx-5, mec-3, glr-1, lgc-39, dhcr-7, flp-18, nca-2, frm-3, F21D12.3, ckr-2, sng-1, unc-25, lgc-4, flp-8, snn-1, mec-2, mec-17, scd-2, acr-12, mps-1, che-12, fos-1,
dop-2, slo-2, ace-3, ckk-1, mec-18, lgc-58, cmk-1, rab-37, unc-58, tom-1, tag-180, dat-1, cal-5, tsp-15, unc-17, pde-4, tyra-3, unc-104, flp-1, acy-1, gar-1, twk-48, svh-5, ins-3, acr-2,
kvs-1, rga-6, aex-3, snf-11, rpl-11.2, lron-14, ptb-1, tnc-2, gsa-1, cpna-5, unc-115, pros-1, kin-36, sem-4, syd-1, clip-1, unc-8, bug-1, cha-1, acy-2, sol-1, klu-1, pdfr-1, deg-1, apl-1,
avr-14, unc-14, nac-3, dop-3, dsh-1, sad-1, lite-1, npr-16, kin-1, lgc-46, tbc-16, madd-4, ras-1, eat-16, twk-13, unc-36, pkc-2, nhr-31, gpa-3, F43C9.2, mgl-1, tmc-1, aex-6, vab-3, twk-18,
lgc-55, marc-5, unc-41, mef-2, lev-1, flp-16, cab-1, rfip-1, unc-43, rcan-1, jnk-1, ins-18, cdka-1, gar-2, unc-80, flp-12, snt-7, F09G8.5, snet-1, cal-4, ser-2, snt-1, aat-5, amt-3, trk-1,
F10E7.9, gcy-8, gbb-2, unc-103, sulp-1, plc-1, dop-5, flp-11, gcy-23, twk-43, pde-1, mca-2, jph-1, rbf-1, unc-18, twk-17, cka-2, mec-10, unc-9, glr-5, ipp-5, unc-77, ccb-1, ags-3, mec-9,
sbt-1, mec-7, trp-1, abts-3, ncx-4, snt-4, ift-139, rgs-3, nlp-14, gar-3, saeg-1, glc-4, egl-30, unc-47, qui-1, ric-3, gnrr-4, glc-3, unc-79, lgc-38, tbc-18, hlh-30, dyc-1, iff-2, mec-1

Gene list: regulation of pathway-restricted SMAD protein phosphorylation (GO:0060393)
